LINC00470
Homo sapiens, Enrichr library lncHUB lncRNA Co-Expression

Set type: genes whose expression correlates most with the named gene across public RNA-seq samples
Resource: https://amp.pharm.mssm.edu/lnchub/

Genes (100):
- ABCF1 (ATP binding cassette subfamily F member 1)
- ALG3 (ALG3 alpha-1,3- mannosyltransferase)
- C2orf68 (chromosome 2 open reading frame 68)
- CHEK2 (checkpoint kinase 2)
- CIP2A (cellular inhibitor of PP2A)
- COX7B2 (cytochrome c oxidase subunit 7B2)
- CSAG1 (chondrosarcoma associated gene 1)
- CSAG2 (CSAG family member 2)
- CSAG3 (CSAG family member 3)
- CT55 (cancer/testis antigen 55)
- CTAG1A (cancer/testis antigen 1A)
- CTAG1B (cancer/testis antigen 1B)
- CTAG2 (cancer/testis antigen 2)
- DCAF8L2 (DDB1 and CUL4 associated factor 8 like 2)
- DDX53 (DEAD-box helicase 53)
- DNAH14 (dynein axonemal heavy chain 14)
- FAM133A (family with sequence similarity 133 member A)
- FIRRM (FIGNL1 interacting regulator of recombination and mitosis)
- GAGE1 (G antigen 1)
- GAGE10 (G antigen 10)
- GAGE12B (G antigen 12B)
- GAGE12C (G antigen 12C)
- GAGE12D (G antigen 12D)
- GAGE12E (G antigen 12E)
- GAGE12F (G antigen 12F)
- GAGE12G (G antigen 12G)
- GAGE12H (G antigen 12H)
- GAGE12J (G antigen 12J)
- GAGE13 (G antigen 13)
- GAGE2A (G antigen 2A)
- GAGE2E (G antigen 2E)
- GPC3 (glypican 3)
- GTSF1 (gametocyte specific factor 1)
- HIC2 (HIC ZBTB transcriptional repressor 2)
- HJURP (Holliday junction recognition protein)
- IGF2BP1 (insulin like growth factor 2 mRNA binding protein 1)
- IGF2BP3 (insulin like growth factor 2 mRNA binding protein 3)
- KIF14 (kinesin family member 14)
- LRRC69 (leucine rich repeat containing 69)
- MAGEA1 (MAGE family member A1)
- MAGEA10 (MAGE family member A10)
- MAGEA11 (MAGE family member A11)
- MAGEA12 (MAGE family member A12)
- MAGEA2 (MAGE family member A2)
- MAGEA2B (MAGE family member A2B)
- MAGEA3 (MAGE family member A3)
- MAGEA4 (MAGE family member A4)
- MAGEA6 (MAGE family member A6)
- MAGEA9 (MAGE family member A9)
- MAGEA9B (MAGE family member A9B)
- MAGEB2 (MAGE family member B2)
- MAGEC1 (MAGE family member C1)
- MAGEC2 (MAGE family member C2)
- MALSU1 (mitochondrial assembly of ribosomal large subunit 1)
- MCM8 (minichromosome maintenance 8 homologous recombination repair factor)
- MEMO1 (mediator of cell motility 1)
- NAA11 (N-alpha-acetyltransferase 11, NatA catalytic subunit)
- NDUFAF7 (NADH:ubiquinone oxidoreductase complex assembly factor 7)
- OR8A1 (olfactory receptor family 8 subfamily A member 1)
- OR8G1 (olfactory receptor family 8 subfamily G member 1)
- OR8G5 (olfactory receptor family 8 subfamily G member 5)
- PAGE2 (PAGE family member 2)
- PAGE2B (PAGE family member 2B)
- PAGE5 (PAGE family member 5)
- PAQR9 (progestin and adipoQ receptor family member 9)
- PNPT1 (polyribonucleotide nucleotidyltransferase 1)
- PPP4R3C (protein phosphatase 4 regulatory subunit 3C)
- PRAME (PRAME nuclear receptor transcriptional regulator)
- RFPL4B (ret finger protein like 4B)
- RPUSD3 (RNA pseudouridine synthase D3)
- RUMY1 (regulator of UNG2 and MKLN1 interacting yippee protein 1)
- RUMY2 (RUMY family member 2)
- RUMY3 (RUMY family member 3)
- SAGE1 (sarcoma antigen 1)
- SENP5 (SUMO specific peptidase 5)
- SGO1 (shugoshin 1)
- SKA1 (spindle and kinetochore associated complex subunit 1)
- SKP2 (S-phase kinase associated protein 2)
- SLC25A13 (solute carrier family 25 member 13)
- SLC38A9 (solute carrier family 38 member 9)
- SSX2 (SSX family member 2)
- SSX2B (SSX family member 2B)
- SSX3 (SSX family member 3)
- TAF11 (TATA-box binding protein associated factor 11)
- TEX13C (TEX13 family member C)
- TGIF2LX (TGFB induced factor homeobox 2 like X-linked)
- THOC5 (THO complex subunit 5)
- TIMM8A (translocase of inner mitochondrial membrane 8A)
- TPTE (transmembrane phosphatase with tensin homology)
- TUBA3C (tubulin alpha 3c)
- VCX (variable charge X-linked)
- VCX2 (variable charge X-linked 2)
- VCX3A (variable charge X-linked 3A)
- VCX3B (variable charge X-linked 3B)
- WDCP (WD repeat and coiled coil containing)
- WDR46 (WD repeat domain 46)
- XRCC2 (X-ray repair cross complementing 2)
- XYLB (xylulokinase)
- ZNF280A (zinc finger protein 280A)
- ZNF595 (zinc finger protein 595)
